# Cohen syndrome

Organism: Homo sapiens
Source: Rat Genome Database disease ontology annotations
Evidence codes: EXP inferred from experiment; IAGP association of genotype and phenotype; ISS sequence or structural similarity

A syndrome characterized by facial dysmorphism, microcephaly, truncal obesity, impaired intellectual development, progressive retinopathy, and intermittent congenital neutropenia that has material basis in homozygous or compound heterozygous mutation in the VPS13B gene on chromosome 8q22.2.

Genes annotated directly (2):
- SPAG1 (sperm associated antigen 1): IAGP from ClinVar PMID:25741868
- VPS13B (vacuolar protein sorting 13 homolog B): EXP from CTD PMID:12730828; IAGP from ClinVar; IAGP from OMIM; 33 more

Identifier: DOID:0111590
Synonyms: CHS1; COH; COH1; hypotonia, obesity, and prominent incisors; Norio syndrome; obesity-hypotonia syndrome
Parent terms: is a autosomal recessive disease; is a intellectual disability; is a microcephaly; is a myopia; is a syndrome; is a Muscle Hypotonia; is a Developmental Disabilities; is a obesity
